Organism: Homo sapiens
Source: miEAA, GO Annotations indirect mature

microRNAs (143):
hsa-let-7a-5p hsa-miR-1-3p hsa-miR-10a-5p hsa-miR-1200 hsa-miR-122b-5p hsa-miR-124-3p hsa-miR-125a-3p hsa-miR-128-1-5p hsa-miR-128-2-5p hsa-miR-1299 hsa-miR-130a-3p hsa-miR-130b-3p hsa-miR-130b-5p hsa-miR-1324 hsa-miR-140-3p hsa-miR-146a-3p hsa-miR-148b-3p hsa-miR-150-5p hsa-miR-15a-5p hsa-miR-16-2-3p hsa-miR-17-5p hsa-miR-182-5p hsa-miR-183-3p hsa-miR-186-3p hsa-miR-186-5p
hsa-miR-1914-3p hsa-miR-192-5p hsa-miR-195-3p hsa-miR-206 hsa-miR-211-5p hsa-miR-216b-5p hsa-miR-218-1-3p hsa-miR-218-5p hsa-miR-223-5p hsa-miR-297 hsa-miR-299-3p hsa-miR-301a-3p hsa-miR-301a-5p hsa-miR-301b-3p hsa-miR-301b-5p hsa-miR-302a-3p hsa-miR-302b-3p hsa-miR-302c-3p hsa-miR-302d-3p hsa-miR-302e hsa-miR-3167 hsa-miR-3182 hsa-miR-3184-5p hsa-miR-3185 hsa-miR-3191-5p
hsa-miR-3201 hsa-miR-335-5p hsa-miR-34a-5p hsa-miR-34c-5p hsa-miR-3616-5p hsa-miR-3620-3p hsa-miR-3659 hsa-miR-3661 hsa-miR-3666 hsa-miR-3668 hsa-miR-3688-5p hsa-miR-372-3p hsa-miR-373-3p hsa-miR-378a-5p hsa-miR-3908 hsa-miR-3921 hsa-miR-3934-5p hsa-miR-423-5p hsa-miR-4282 hsa-miR-4295 hsa-miR-4312 hsa-miR-4324 hsa-miR-4473 hsa-miR-4484 hsa-miR-4491
hsa-miR-449a hsa-miR-449b-5p hsa-miR-4524b-3p hsa-miR-454-3p hsa-miR-4635 hsa-miR-4653-5p hsa-miR-4657 hsa-miR-4658 hsa-miR-4671-3p hsa-miR-4682 hsa-miR-4743-5p hsa-miR-4753-3p hsa-miR-4768-5p hsa-miR-4782-5p hsa-miR-4786-5p hsa-miR-500b-3p hsa-miR-516b-5p hsa-miR-5194 hsa-miR-519a-3p hsa-miR-519b-3p hsa-miR-519c-3p hsa-miR-520a-3p hsa-miR-520b-3p hsa-miR-520c-3p hsa-miR-520d-3p
hsa-miR-520e-3p hsa-miR-520g-3p hsa-miR-520h hsa-miR-539-5p hsa-miR-544b hsa-miR-548ag hsa-miR-548ai hsa-miR-548an hsa-miR-548au-3p hsa-miR-548b-3p hsa-miR-548ba hsa-miR-548m hsa-miR-552-3p hsa-miR-5582-3p hsa-miR-567 hsa-miR-5693 hsa-miR-570-5p hsa-miR-5706 hsa-miR-573 hsa-miR-574-5p hsa-miR-6128 hsa-miR-613 hsa-miR-615-3p hsa-miR-627-3p hsa-miR-631
hsa-miR-640 hsa-miR-6734-5p hsa-miR-6738-5p hsa-miR-6768-3p hsa-miR-6778-3p hsa-miR-6781-5p hsa-miR-6790-3p hsa-miR-6790-5p hsa-miR-6809-3p hsa-miR-6821-3p hsa-miR-6833-3p hsa-miR-6880-3p hsa-miR-764 hsa-miR-769-5p hsa-miR-875-3p hsa-miR-876-5p hsa-miR-891a-3p hsa-miR-9-3p

microRNA set: negative regulation of cell volume (GO:0045794)
